Gene set: Chylomicron remodeling
Species: Homo sapiens
Database: Harmonizome dataset Reactome Pathways 2024
Description: The acquisition, loss or modification of a protein or lipid within a chylomicron, including the hydrolysis of triglyceride by lipoprotein lipase and the subsequent loss of free fatty acid. (Gene Ontology, GO_0034371)
Link: https://reactome.org/PathwayBrowser/#/R-HSA-8963901
Set type: pathway
Association: protein-pathway associations from curated pathways
Measurement: association by literature curation

Genes (10):
- APOA1 (apolipoprotein A1)
- APOA2 (apolipoprotein A2)
- APOA4 (apolipoprotein A4)
- APOA5 (apolipoprotein A5)
- APOB (apolipoprotein B)
- APOC2 (apolipoprotein C2)
- APOC3 (apolipoprotein C3)
- APOE (apolipoprotein E)
- GPIHBP1 (glycosylphosphatidylinositol anchored high density lipoprotein binding protein 1)
- LPL (lipoprotein lipase)
